# Cladribine CTD 00007175

Organism: Homo sapiens
Source: Enrichr library DSigDB
Set type: genes related to a drug: targets, kinase assay hits, perturbation signatures and literature links
Resource: http://tanlab.ucdenver.edu/DSigDB/DSigDBv1.0/

Genes (29):
TDP1 PARP1 GALR3 DRD3 PAWR XIAP CASP8 ESR1 BIRC3 NR5A1 TNF MDM4 DIABLO NFE2L2 MDM2 CASP6 IL4 CASP9 CXCL8 BCL2 STAT3 YES1 CASP7 DAXX CASP3
JAK2 APP LMNB1 KMT2A
